ADNP (activity dependent neuroprotector homeobox)
Homo sapiens, ChEA3 tissue library, fibroblast

Content: genes co-expressed with the factor in samples of this tissue

Co-expressed genes (300):
SULT1A1 LRRC37A TRIM72 SCUBE1 EFR3B C16orf54 DPP6 HMGN1P14 ZNF578 CFAP157 LLNLF-187D8.1 ZNF268 MTHFD2P1 PGBD4 GPR35 ZSWIM1 MARVELD3 MIA2 RP5-994D16.11 ZNF652 ZNF333 FBXL17 BCDIN3D U2AF1L4 PPM1N
PPIL6 USF1 STRIP2 CELF4 FMR1 CNKSR2 PCDH17 TRIM41 RSRC1 DCUN1D3 ZNF397 RAB12 MPZL3 PDE11A GPLD1 PCDHB1 TIMM50 CNR2 EMX2 RHD BTBD7P1 ELAVL3 KLHL30 SLITRK4 DAW1
SUZ12P1 STK31 SLC26A4 ERBB3 DNASE1 KIAA1210 AMER3 RP11-113I24.1 HAUS5 PTGIR LTB4R METTL16 RP11-93O17.2 HIF3A GRM3 ZNF66 LANCL3 SLC25A48 CD3G LMO3 RP11-451G4.2 SPATA4 GPR85 ZDHHC15 CD226
CACNA1A RPS3AP46 GDPGP1 CCNC ARID3A ANKRD13D KCNMB1 FGF8 RP11-503N18.5 FGF18 LRRC4C RP11-43P5.1 RP11-334E6.2 MS4A2 MON1B ZNF320 KCNJ3 CDKL1 RSKR TTC39C RP11-473P24.2 MYOG TNFRSF25 GPATCH2 TNFRSF13C
PER2 TIPE1 FAM184B PCDH9 SDC3 AC091493.1 MOGAT3 SFI1 MDGA2 TOX4 ZNF280B CACNA1E SERAC1 PRCP LYPD4 SYT14 CCR4 H2BC26 SPATA17 GCM1 UBTFL9 TIAL1 SHROOM1 KLLN KXD1
HTATSF1P1 STAG2 XKR4 ARHGEF26 ZNF100 ERCC4 ZNF70 CELF5 HNRNPA1P54 SHOX RGS9 PIGX IL5RA GRIN2A RP11-44M6.3 DAAM1 SLC35F1 ZNF527 NIFKP4 AC000367.1 LIPH ZBTB20 DR1 RP1-34L19.1 PCNX2
BPNT1 PAK3 CADM2 STARD9 SRGAP2B NOG C10orf67 HOMER2 ALG14 VAMP2 ZNF414 SLC29A4 ZNF891 ACSF3 EMP2 ITGAX PDGFA FAM234B EYA1 CADPS RNASEH2B ZC2HC1C SRCIN1 RPGRIP1 POU2F3
CACNA1D FGF12 MIX23 BTBD9 PLD5 AC083899.1 FAM124A PPARA CTD-2369P2.10 ICA1L OPRK1 RREB1 HINT3 WNT3 CCDC180 ABCD4 ZNF546 KCNJ15 SENP2 FILIP1 DENND4A CASZ1 FBXO48 TNIP3 TRPM4
GJD2 ADH6 RAB2B RBFOX3 RAD52 SPINT2 SAMD12 KAT8 FFAR2 PAX5 ITPRIPL1 NEUROD1 LGI1 MYH7B FAM110B ZNG1E DNMT3A MS4A10 HNRNPA1P40 ANKS4B PTAFR RAD51C RND2 FCGR2A SRSF4
GNPTAB RNF122 STXBP4 SLC3A1 RP11-38O23.4 MIR1915HG PAX1 MRPS23 CAMK2B PIAS2 AC073055.2 ZNF778 KLHL33 MIGA1 KBTBD7 DOK2 ABC7-42418200C9.1 GPALPP1 ZNF26 KHDRBS2 SLITRK5 CHST5 FADS3 ZNF483 NMD3
ELAPOR1 HDHD3 NPAS3 CEP152 FAM76A CYCSP35 EFCAB11 COL19A1 DCLRE1C TTLL5 SP110 PCDHGB6 RRN3P3 COMMD4 TRIM38 CD47 RP11-354K4.1 NKX3-1 RP11-111M22.2 ZNF570 NOX4 ZYG11A ANKS1B ZNF506 PARD6B
CTD-2062F14.2 CARD8 HOOK2 NOCT FAR2P1 RBM22P2 SIX3 RUNX3 SLC30A7 MMACHC PRRT2 CDC42SE2 CRPPA RP4-569D19.5 CCNL1 SYT12 BTN3A2 ZNF200 SSH1 TTC7B CCNDBP1 HLA-DQA1 DCP1A OR7E126P NEK5
